TG(22:6(4Z,7Z,10Z,13Z,16Z,19Z)/22:2(13Z,16Z)/22:6(4Z,7Z,10Z,13Z,16Z,19Z))
Homo sapiens, Harmonizome dataset HMDB Metabolites of Enzymes

Link: http://www.hmdb.ca/metabolites/HMDB55933
Set type: metabolite
Association: protein-metabolite associations by manual literature curation
Measurement: association by literature curation

Genes (34):
- LPL (lipoprotein lipase)
- CD36 (CD36 molecule (CD36 blood group))
- LIPC (lipase C, hepatic type)
- LIPG (lipase G, endothelial type)
- LIPF (lipase F, gastric type)
- MOGAT3 (monoacylglycerol O-acyltransferase 3)
- PNLIP (pancreatic lipase)
- PNPLA4 (patatin like domain 4, phospholipase and triacylglycerol lipase)
- APOB (apolipoprotein B)
- SLC27A1 (solute carrier family 27 member 1)
- PNPLA3 (patatin like domain 3, 1-acylglycerol-3-phosphate O-acyltransferase)
- MOGAT2 (monoacylglycerol O-acyltransferase 2)
- APOE (apolipoprotein E)
- MTTP (microsomal triglyceride transfer protein)
- APOA1 (apolipoprotein A1)
- CES1 (carboxylesterase 1)
- PLB1 (phospholipase B1)
- APOC3 (apolipoprotein C3)
- PNLIPRP2 (pancreatic lipase related protein 2 (gene/pseudogene))
- CPT2 (carnitine palmitoyltransferase 2)
- APOA4 (apolipoprotein A4)
- MOGAT1 (monoacylglycerol O-acyltransferase 1)
- CEL (carboxyl ester lipase)
- DGAT1 (diacylglycerol O-acyltransferase 1)
- MGLL (monoglyceride lipase)
- CPT1B (carnitine palmitoyltransferase 1B)
- DGAT2 (diacylglycerol O-acyltransferase 2)
- CPT1A (carnitine palmitoyltransferase 1A)
- LIPE (lipase E, hormone sensitive type)
- P4HB (prolyl 4-hydroxylase subunit beta)
- PNLIPRP1 (pancreatic lipase related protein 1)
- CETP (cholesteryl ester transfer protein)
- APOA5 (apolipoprotein A5)
- LIPA (lipase A, lysosomal acid type)
